# pityriasis rubra pilaris

Organism: Xenopus tropicalis
Source: Alliance of Genome Resources disease annotations
Evidence codes: IEA electronic annotation

A skin disease that is characterized by hyperkeratotic follicular papules coalescing into orange-red scaly plaques, islands of sparing, and palmoplantar keratoderma.

Associated genes (1):
- card14 (caspase recruitment domain family member 14): implicated via orthology, IEA based on CARD14 (Hsa), Card14 (Mmu)

Identifier: DOID:9212
Synonyms: Devergie's disease; PRP
Parent terms: is a Pityriasis
